Organism: Homo sapiens
Source: Enrichr library Rare Diseases GeneRIF Gene Lists
Set type: genes associated with a disease
Resource: https://www.ncbi.nlm.nih.gov/gene/about-generif

Genes (29):
- ABCB11 (ATP binding cassette subfamily B member 11)
- ANK1 (ankyrin 1)
- ANXA7 (annexin A7)
- AQP1 (aquaporin 1 (Colton blood group))
- ATP7B (ATPase copper transporting beta)
- BCAM (basal cell adhesion molecule (Lutheran blood group))
- CD47 (CD47 molecule)
- CHURC1 (churchill domain containing 1)
- EPB42 (erythrocyte membrane protein band 4.2)
- FLNA (filamin A)
- GATA1 (GATA binding protein 1)
- GYPA (glycophorin A (MNS blood group))
- HAMP (hepcidin antimicrobial peptide)
- HBB (hemoglobin subunit beta)
- HFE (homeostatic iron regulator)
- KCTD6 (potassium channel tetramerization domain containing 6)
- MIR451A (microRNA 451a)
- MTHFD1 (methylenetetrahydrofolate dehydrogenase, cyclohydrolase and formyltetrahydrofolate synthetase 1)
- NFE2 (nuclear factor, erythroid 2)
- OBSCN (obscurin, cytoskeletal calmodulin and titin-interacting RhoGEF)
- PKLR (pyruvate kinase L/R)
- PLEKHG3 (pleckstrin homology and RhoGEF domain containing G3)
- PRDX2 (peroxiredoxin 2)
- SLC4A1 (solute carrier family 4 member 1 (Diego blood group))
- SPTA1 (spectrin alpha, erythrocytic 1)
- SPTB (spectrin beta, erythrocytic)
- TAF3 (TATA-box binding protein associated factor 3)
- TNFSF13B (TNF superfamily member 13b)
- UGT1A1 (UDP glucuronosyltransferase family 1 member A1)

Gene set: Hereditary spherocytosis
